microRNA set: RP11-552M11.4
Species: Homo sapiens
Database: miEAA, NPInter mature

microRNAs (8):
hsa-miR-106a-3p, hsa-miR-129-5p, hsa-miR-132-3p, hsa-miR-144-3p, hsa-miR-185-3p, hsa-miR-212-5p, hsa-miR-4306, hsa-miR-4644
